Transcription factor: ZNF285 (zinc finger protein 285)
Species: Homo sapiens
Database: ChEA3 tissue library, breast
Content: genes co-expressed with the factor in samples of this tissue

Co-expressed genes (300):
CDH7, SAG, DNAH7, FBXO48, CHST6, SCLY, RP11-74M13.4, RP11-169L17.3, CA5A, KCTD19, GALR1, C17orf75, PPP5D1P, ZKSCAN3, ALG11, FAM153B, RP11-455G16.1, TMEM236, DNAL1, RP11-44F14.1, SLCO1A2, ZNF490, ATP10B, TOGARAM2, SLC7A14,
AICDA, OLA1P3, IZUMO1, RNFT2, AC156455.2, MYLK3, ZNF385C, MTO1, RAD51D, MORN3, SLC4A5, SMIM31, CCDC163, DRAXIN, NOS1, SCN3B, KLRD1, ZNF383, CFAP92, AGBL2, IDO2, CRX, MCF2L2, KCNG4, PATE4,
EFCAB11, CFAP221, MROH7, TTC34, ZNF667, ZNF674, ONECUT3, RP1-274L7.4, UNC13C, C2orf92, ACBD7, LILRA2, MAS1, DLEU1, AGBL4, XKR4, RP5-1000K24.2, RP11-111M22.2, EPS15P1, PIGP, MOGAT3, PLA2G2C, THAP6, CYB5R5, BCL2L14,
KCNV1, HECW1, CACNB4, MPLKIP, RPLP0P2, RP11-10O17.1, KLHL33, INO80C, GLIPR1L2, AGBL1, SLC26A8, KIR3DX1, CABP1, DNAI4, OR7D2, NPHP1, LINC00680, ZNF670-ZNF695, ZNF665, CCNB3P1, ZNF225, LRMDA, ZNF793, RP11-382D8.5, KIF6,
SLC36A2, TCF23, ATCAY, AC008072.1, ABHD18, CRPPA, TPH2, ZFPM2, CCT6B, ABRAXAS1, C2orf81, LRRC57, CCDC30, DPY19L2P2, IGFL4, DNAAF4, ACOT11, GADL1, ZNF493, YWHAQP5, NPFFR1, PCDHA4, TMC2, UBXN2A, RPS6KA5,
HYKK, TMEM192, IQCF3, SPATA17, ATP1A4, ASB18, ZNF850, CTNNA2, CAPS2, ZNF568, CCDC32, ZNF765, CYB5R4, SLC14A2, TCAF2, ZNF677, CRYBB2P1, C5AR2, SVOP, VSIG1, CDH8, RP11-308D16.2, COL19A1, LRRC74B, C12orf60,
CHRNA7, FGF13, TRIM73, CTD-2311M21.2, DAPK2, ZNF7, ALG14, CHST12, EPPIN, ZNF519, ELOC, TMEM67, FBXW10, PRND, AC073065.3, SCRG1, C4BPB, GEMIN6, AC008132.13, CTCFL, MYOM3, CCDC125, ZNF716, ZNF891, EEF1AKMT3,
OR7E94P, AP4S1, LGSN, OTOA, TSPAN10, GOLGA6L22, ATP6V0D2, TMEM266, MIR9-1HG, ZNF70, ZNF99, RP11-15G8.1, CNR2, HINFP, SEC14L6, CCDC122, EYS, ZNF506, UQCRHL, POU6F2, CCDC169, ZNF554, MTCO1P25, CT476828.21, CT476828.5,
NMNAT1, PLA2G4C, RP11-484L7.2, FGGY, DUX4L19, ZNF154, CFAP69, L2HGDH, SSBP2, SYT16, C4orf36, NANOG, HAP1, WTIP, CORIN, RP11-307A17.2, ZNF19, RILPL2, HIF3A, ST8SIA5, ETFBKMT, CCR4, AL023806.1, EFCAB5, CECR2,
CTD-2521M24.4, NUDT6, OR11A1, CECR7, CASP10, ZNF419, HERC2P4, MYT1L, STK33, KHDC1, HOXB13, DRC8, NKAP, MTRFR, PPIAL4G, KCNMB1, REXO1L1P, NQO2, CDKL5, RP11-339B9.1, KCNE1, LRRC2, DYNAP, CMSS1, ZNF829,
HTN1, ZNF844, PKD1L2, HYAL4, BNIP3P28, CREG2, ZNF774, CYP3A5, ZNF556, WDR31, FFAR4, RP11-390M11.1, CTC-281F24.3, PSPN, ZNF430, ASPA, SEPTIN7P2, DCC, HELB, ZNF471, PCDHB1, ANKRD62, HERC2P8, GTF2IP7, CCL16,
C12orf76, HHLA1, TCEANC2, ZNF347, SLC27A5, TPTE2P2, SNX29P2, GOLGA8K, LRRTM4, AC007040.11, SLC8A3, CCDC180, TRMT9B, BORCS8, RP11-617J18.1, HOPX, RP11-2I17.1, ERVW-1, NPAP1, SLC6A20, KIAA2012, RP11-286N22.8, GSTO2, LYRM7, ZFP14
